CENPQ (Homo sapiens): relations recorded in curated interaction databases

CENPQ interacts with AARD (IntAct/BioGRID) [PMID 32296183]; ABI2 (IntAct/BioGRID) [PMID 32296183]; ABI3 (IntAct/BioGRID) [PMID 32296183]; AGGF1 (BioGRID) [PMID 33961781]; APP (BioGRID) [PMID 21832049]; ARHGEF7 (BioGRID) [PMID 33961781]; ATF1 (BioGRID) [PMID 33961781]; ATF2 (IntAct/BioGRID) [PMID 32296183, 33961781]; ATF7 (BioGRID) [PMID 33961781]; ATG16L1 (BioGRID) [PMID 33961781]; ATG5 (BioGRID) [PMID 33961781]; BEND3 (BioGRID) [PMID 33961781]; BNIP1 (BioGRID) [PMID 33961781]; BRME1 (IntAct/BioGRID) [PMID 19060904]; CANX (IntAct/BioGRID) [PMID 30021884]; CARD10 (BioGRID) [PMID 33961781]; CCDC18 (BioGRID) [PMID 33961781]; CCDC6 (IntAct/BioGRID) [PMID 32296183, 33961781]; CCNL2 (IntAct/BioGRID) [PMID 26496610]; CDC42BPA (IntAct/BioGRID) [PMID 26496610]; CENPA (BioGRID) [PMID 34079125]; CENPC (IntAct/BioGRID) [PMID 26496610]; CENPH (IntAct/BioGRID) [PMID 24981860, 26496610]; CENPI (IntAct/BioGRID) [PMID 24981860, 26496610]; CENPK (IntAct/BioGRID) [PMID 26496610].
CENPQ interacts with CENPL (BioGRID) [PMID 24981860]; CENPM (IntAct/BioGRID) [PMID 16622419, 24981860, 26496610]; CENPN (IntAct/BioGRID) [PMID 16622419, 24981860, 26496610]; CENPO (IntAct/BioGRID) [PMID 16622420, 26186194, 26496610, 28514442, 33961781]; CENPP (IntAct/BioGRID) [PMID 16622420, 26186194, 26496610, 28514442, 33961781]; CENPT (IntAct/BioGRID) [PMID 26496610]; CENPU (IntAct/BioGRID) [PMID 16622419, 21454580, 21525413, 24981860, 26496610, 28514442 and 1 more]; CENPX (IntAct/BioGRID) [PMID 26496610]; COG6 (BioGRID) [PMID 33961781]; CREB1 (BioGRID) [PMID 33961781]; CREB5 (BioGRID) [PMID 33961781]; DDX21 (BioGRID) [PMID 33961781]; DGCR8 (IntAct/BioGRID) [PMID 28514442, 33961781]; EHHADH (BioGRID) [PMID 33961781]; EMILIN1 (IntAct/BioGRID) [PMID 32296183]; FLII (BioGRID) [PMID 33961781]; GIT1 (BioGRID) [PMID 33961781]; GIT2 (BioGRID) [PMID 33961781]; H1-3 (BioGRID) [PMID 33961781]; H1-5 (IntAct/BioGRID) [PMID 30021884]; H3-7 (IntAct/BioGRID) [PMID 26496610]; H4C1 (IntAct/BioGRID) [PMID 26496610]; H4C11 (IntAct/BioGRID) [PMID 26496610]; H4C12 (IntAct/BioGRID) [PMID 26496610]; H4C13 (IntAct/BioGRID) [PMID 26496610].
CENPQ interacts with H4C14 (IntAct/BioGRID) [PMID 26496610]; H4C15 (IntAct/BioGRID) [PMID 26496610]; H4C16 (IntAct/BioGRID) [PMID 26496610]; H4C2 (IntAct/BioGRID) [PMID 26496610]; H4C3 (IntAct/BioGRID) [PMID 26496610]; H4C4 (IntAct/BioGRID) [PMID 26496610]; H4C5 (IntAct/BioGRID) [PMID 26496610]; H4C6 (IntAct/BioGRID) [PMID 26496610]; H4C8 (IntAct/BioGRID) [PMID 26496610]; H4C9 (IntAct/BioGRID) [PMID 26496610]; HDAC7 (IntAct/BioGRID) [PMID 32296183]; HEATR3 (BioGRID) [PMID 33961781]; HOMER1 (IntAct/BioGRID) [PMID 32296183, 33961781]; ITGB3BP (IntAct/BioGRID) [PMID 26186194, 26496610, 28514442, 33961781]; ITPR3 (BioGRID) [PMID 33961781]; JUN (BioGRID) [PMID 33961781]; JUNB (BioGRID) [PMID 33961781]; JUND (BioGRID) [PMID 33961781]; KDM1A (IntAct/BioGRID) [PMID 23455924]; KXD1 (BioGRID) [PMID 33961781]; LRRFIP1 (BioGRID) [PMID 33961781]; LRRFIP2 (BioGRID) [PMID 33961781]; MACROH2A2 (IntAct/BioGRID) [PMID 28514442, 33961781]; PICALM (BioGRID) [PMID 33961781]; PLK1 (BioGRID) [PMID 21454580].
CENPQ interacts with PTX3 (BioGRID) [PMID 33961781]; REXO4 (BioGRID) [PMID 33961781]; RPL10A (IntAct/BioGRID) [PMID 26496610]; RPL13 (BioGRID) [PMID 33961781]; RPL18 (IntAct/BioGRID) [PMID 26496610]; RPL19 (BioGRID) [PMID 35271311]; RPL28 (BioGRID) [PMID 33961781]; RPL3 (BioGRID) [PMID 33961781]; RPL36 (BioGRID) [PMID 33961781]; RPL4 (BioGRID) [PMID 33961781]; RPL7A (BioGRID) [PMID 33961781]; RPL9 (IntAct/BioGRID) [PMID 26496610]; RPL9P7 (IntAct/BioGRID) [PMID 26496610]; RPL9P8 (IntAct/BioGRID) [PMID 26496610]; RPLP0 (BioGRID) [PMID 33961781]; RPS11 (IntAct/BioGRID) [PMID 26496610]; RPS14 (IntAct/BioGRID) [PMID 26496610]; RPS16 (IntAct/BioGRID) [PMID 26496610, 35271311]; SCLT1 (BioGRID) [PMID 33961781]; SEC24C (IntAct/BioGRID) [PMID 26496610]; SIKE1 (IntAct/BioGRID) [PMID 32296183]; SNX2 (IntAct/BioGRID) [PMID 32296183]; SPC25 (BioGRID) [PMID 33961781]; SRP9 (BioGRID) [PMID 35271311]; SRSF4 (BioGRID) [PMID 33961781].
CENPQ interacts with SRSF5 (BioGRID) [PMID 33961781]; STX5 (BioGRID) [PMID 33961781]; STX8 (BioGRID) [PMID 33961781]; SUPT16H (IntAct/BioGRID) [PMID 26496610]; TANK (BioGRID) [PMID 33961781]; TBK1 (BioGRID) [PMID 33961781]; TFPT (BioGRID) [PMID 33961781]; TRAF7 (BioGRID) [PMID 33961781]; TSGA10 (BioGRID) [PMID 33961781]; TSR1 (IntAct/BioGRID) [PMID 26496610]; TUBA8 (BioGRID) [PMID 33961781]; VPS4A (IntAct/BioGRID) [PMID 26496610]; VTI1B (BioGRID) [PMID 33961781]; ZBTB47 (BioGRID) [PMID 33961781]; ZFC3H1 (BioGRID) [PMID 33961781]; ZFP36L2 (BioGRID) [PMID 29449217]; ZFX (IntAct/BioGRID) [PMID 26496610]; ZNF346 (BioGRID) [PMID 33961781].
CENPQ is in a complex with CENPC (IntAct/CORUM) [PMID 14681455, 16622419, 18007590, 18097444, 36085283]; CENPH (IntAct/CORUM) [PMID 14681455, 16622419, 16622420, 18007590, 18097444, 36085283]; CENPI (IntAct/CORUM) [PMID 14681455, 16622420, 18007590, 18097444, 36085283]; CENPK (IntAct/CORUM) [PMID 14681455, 16622419, 16622420, 18007590, 18097444, 36085283]; CENPL (IntAct/CORUM) [PMID 14681455, 16622419, 16622420, 18007590, 18097444, 36085283]; CENPM (IntAct/CORUM) [PMID 14681455, 16622419, 16622420, 18007590, 18097444, 36085283]; CENPN (IntAct/CORUM) [PMID 14681455, 16622419, 16622420, 18007590, 18097444, 36085283]; CENPO (IntAct/CORUM) [PMID 14681455, 16622419, 16622420, 18007590, 18097444, 36085283]; CENPP (IntAct/CORUM) [PMID 14681455, 16622419, 16622420, 18007590, 18097444, 36085283]; CENPS (IntAct/CORUM) [PMID 14681455, 16622419, 18007590, 18097444, 36085283]; CENPT (IntAct/CORUM) [PMID 14681455, 16622419, 18007590, 18097444, 36085283]; CENPU (IntAct/CORUM) [PMID 14681455, 16622419, 16622420, 18007590, 18097444, 36085283]; CENPW (IntAct) [PMID 14681455, 18007590, 18097444, 36085283]; CENPX (IntAct) [PMID 14681455, 18007590, 18097444, 36085283]; ITGB3BP (IntAct/CORUM) [PMID 14681455, 16622419, 16622420, 18007590, 18097444, 36085283].